Organism: Homo sapiens
Source: miEAA, miRPathDB Reactome mature

microRNAs (70):
- hsa-miR-200a-3p
- hsa-miR-6839-3p
- hsa-miR-629-5p
- hsa-miR-186-5p
- hsa-miR-346
- hsa-miR-5004-3p
- hsa-miR-194-5p
- hsa-miR-331-3p
- hsa-miR-6748-5p
- hsa-miR-454-3p
- hsa-miR-8057
- hsa-miR-34b-5p
- hsa-miR-6822-3p
- hsa-miR-212-3p
- hsa-miR-4483
- hsa-miR-1276
- hsa-miR-615-3p
- hsa-miR-140-5p
- hsa-let-7e-5p
- hsa-miR-193b-3p
- hsa-miR-6745
- hsa-miR-1293
- hsa-miR-6759-5p
- hsa-miR-16-5p
- hsa-miR-1287-5p
- hsa-miR-429
- hsa-miR-199a-5p
- hsa-miR-301a-3p
- hsa-miR-29c-3p
- hsa-miR-100-5p
- hsa-miR-34c-3p
- hsa-miR-3940-5p
- hsa-miR-22-3p
- hsa-miR-206
- hsa-miR-671-5p
- hsa-miR-4264
- hsa-miR-6756-5p
- hsa-miR-98-5p
- hsa-miR-4507
- hsa-miR-218-5p
- hsa-miR-125b-5p
- hsa-miR-34a-3p
- hsa-miR-29a-3p
- hsa-miR-92b-5p
- hsa-miR-5693
- hsa-miR-208a-3p
- hsa-miR-34a-5p
- hsa-miR-221-3p
- hsa-miR-363-5p
- hsa-miR-493-3p
- hsa-miR-3666
- hsa-miR-652-3p
- hsa-miR-138-5p
- hsa-miR-184
- hsa-miR-499a-5p
- hsa-miR-378a-3p
- hsa-miR-126-3p
- hsa-miR-744-5p
- hsa-miR-4766-5p
- hsa-miR-130b-3p
- hsa-miR-146a-3p
- hsa-miR-4295
- hsa-miR-92a-3p
- hsa-miR-6766-5p
- hsa-miR-324-3p
- hsa-miR-130a-3p
- hsa-miR-29c-5p
- hsa-miR-760
- hsa-miR-301b-3p
- hsa-miR-324-5p

microRNA set: TCF dependent signaling in response to WNT
